Organism: Homo sapiens
Source: Alliance of Genome Resources disease annotations
Evidence codes: IEP expression pattern

Associated genes (1):
- PECAM1 (platelet and endothelial cell adhesion molecule 1): marker, IEP PMID:25539588

Disease: babesiosis
A parasitic protozoa infectious disease that has symptom mild fevers and has symptom anemia described as malaria-like symptoms caused by a protozoan of genus Babesia, which reproduce in red blood cells and cause hemolytic anemia. They are transmitted by Ixodid ticks or by blood transfusion. Babesiosis is a zoonotic disease.
Identifier: DOID:9643
Synonyms: Babesia Parasite Infection; babesia parasite infections; Babesiases; Babesiasis; Babesioses; Human Babesioses
Parent terms: is a Tick-Borne Diseases; is a Protozoan Infections, Animal
